Organism: Rattus norvegicus
Source: Alliance of Genome Resources disease annotations
Evidence codes: IEA electronic annotation

Associated genes (1):
- Flna (filamin A): implicated via orthology, IEA based on FLNA (Hsa)

Disease: otopalatodigital syndrome type 1
An otopalatodigital syndrome spectrum disorder characterized by cleft palate, mild skeletal anomalies including digital anomalies, and conductive deafness caused by ossicular anomalies that has material basis in heterozygous or hemizygous mutation in exon 3, 4, or 5 of the FLNA gene on chromosome Xq28.
Identifier: DOID:0111783
Synonyms: OPD1; OPD I SYNDROME; OPD syndrome 1; Opd Syndrome, Type 1; oto-palato-digital syndrome, type 1; oto-palato-digital syndrome, type I
Parent terms: is a X-linked dominant disease; is a otopalatodigital syndrome spectrum disorder
